ACSL4 (Homo sapiens): relations recorded in curated interaction databases

ACSL4 interacts with ABCG1 (IntAct/BioGRID) [PMID 26496610]; ACSL3 (IntAct/BioGRID) [PMID 22939629, 26496610]; ACTRT2 (BioGRID) [PMID 33961781]; AKAP1 (BioGRID) [PMID 34079125]; ANLN (BioGRID) [PMID 31586073]; ANTXR1 (BioGRID) [PMID 34285210]; APP (BioGRID) [PMID 21832049]; ASGR2 (BioGRID) [PMID 33961781]; ATP2A3 (BioGRID) [PMID 33961781]; ATP6V0D1 (IntAct/BioGRID) [PMID 28514442, 33961781]; BRCA1 (BioGRID) [PMID 34591612]; BRD7 (BioGRID) [PMID 30940648]; BRF1 (IntAct/BioGRID) [PMID 26496610]; BRINP2 (BioGRID) [PMID 33961781]; C15orf48 (BioGRID) [PMID 27499296]; CCT8L2 (BioGRID) [PMID 33961781]; CDC42 (BioGRID) [PMID 31871319]; CFTR (IntAct/BioGRID) [PMID 26618866, 31324722]; CHMP4B (BioGRID) [PMID 31586073]; CIT (BioGRID) [PMID 31586073]; CNPY3 (BioGRID) [PMID 36966971]; COQ8A (IntAct/BioGRID) [PMID 32707033]; COQ9 (BioGRID) [PMID 27499296]; DSE (IntAct/BioGRID) [PMID 21988832]; EDEM1 (IntAct/BioGRID) [PMID 26496610].
ACSL4 interacts with EID3 (IntAct/BioGRID) [PMID 26186194, 28514442, 33961781]; ELAVL1 (BioGRID) [PMID 19322201]; FOXA3 (IntAct/BioGRID) [PMID 25609649]; FOXI2 (IntAct/BioGRID) [PMID 25609649]; FOXJ1 (IntAct/BioGRID) [PMID 25609649]; FOXL2 (IntAct/BioGRID) [PMID 25609649]; FOXQ1 (IntAct/BioGRID) [PMID 25609649]; GNAT2 (IntAct/BioGRID) [PMID 26186194, 28514442, 33961781]; GPR12 (BioGRID) [PMID 33961781]; GPR182 (BioGRID) [PMID 33961781]; H2BC9 (IntAct/BioGRID) [PMID 30021884]; HDAC6 (BioGRID) [PMID 35676659]; HDLBP (BioGRID) [PMID 36244648]; HECW2 (BioGRID) [PMID 24163370]; HLA-C (BioGRID) [PMID 33961781]; HLA-DMB (BioGRID) [PMID 33961781]; HLA-DQA1 (BioGRID) [PMID 33961781]; HNRNPD (IntAct/BioGRID) [PMID 26496610]; HRAS (IntAct/BioGRID) [PMID 30194290]; HSD11B1 (BioGRID) [PMID 33961781]; HSPA8 (BioGRID) [PMID 32687490]; HTATIP2 (BioGRID) [PMID 21252234]; IGHM (BioGRID) [PMID 33961781]; KCNK1 (BioGRID) [PMID 33961781]; KIF14 (BioGRID) [PMID 31586073].
ACSL4 interacts with KIF20A (BioGRID) [PMID 31586073]; KIF23 (BioGRID) [PMID 31586073]; KLRC1 (BioGRID) [PMID 33961781]; KRAS (IntAct/BioGRID) [PMID 30194290]; LCN6 (BioGRID) [PMID 33961781]; LRRK2 (IntAct) [PMID 31046837]; MAP2K7 (IntAct/BioGRID) [PMID 32707033]; MAPT (IntAct) [PMID 35063084]; MICOS10 (BioGRID) [PMID 22114354]; MME (IntAct/BioGRID) [PMID 28514442, 33961781]; MRPS15 (IntAct/BioGRID) [PMID 26496610]; MTCH1 (BioGRID) [PMID 32877691]; MTMR14 (IntAct/BioGRID) [PMID 25659891, 27880917]; MYC (BioGRID) [PMID 29467282]; NAGA (BioGRID) [PMID 33961781]; NDUFA4 (BioGRID) [PMID 27499296]; NMT1 (BioGRID) [PMID 26344197]; NPRL3 (BioGRID) [PMID 33961781]; NR3C1 (BioGRID) [PMID 31182584, 35124280]; NRAS (IntAct/BioGRID) [PMID 30194290]; NRP1 (BioGRID) [PMID 34709727]; NTRK3 (IntAct/BioGRID) [PMID 35384245]; NUBP2 (BioGRID) [PMID 33961781]; OPRL1 (BioGRID) [PMID 33961781]; ORAI1 (BioGRID) [PMID 33961781].
ACSL4 interacts with PHB1 (BioGRID) [PMID 27025967]; PLEKHA4 (BioGRID) [PMID 31091453]; POMK (IntAct/BioGRID) [PMID 32707033]; PPP1R9B (BioGRID) [PMID 34591612]; PRKN (BioGRID) [PMID 23503661, 35256949, 35509820]; PTPMT1 (BioGRID) [PMID 27499296]; QTRT1 (BioGRID) [PMID 33961781]; RAB5A (BioGRID) [PMID 21252234]; RAB7A (BioGRID) [PMID 34432599]; RAF1 (BioGRID) [PMID 36244648]; RHOA (BioGRID) [PMID 31871319]; RHOB (BioGRID) [PMID 31871319, 34079125]; RMC1 (IntAct/BioGRID) [PMID 33144569]; RNF185 (BioGRID) [PMID 32614325]; RNF4 (BioGRID) [PMID 32521226]; RPN2 (BioGRID) [PMID 36168628]; RSPH14 (BioGRID) [PMID 33961781]; RYBP (IntAct) [PMID 34316702]; SH3BGRL (IntAct/BioGRID) [PMID 31980649]; SH3GLB1 (BioGRID) [PMID 21252234]; SLC15A1 (IntAct/BioGRID) [PMID 28514442, 33961781]; SLC1A1 (BioGRID) [PMID 33961781]; SLC1A5 (IntAct/BioGRID) [PMID 26496610]; SLC22A2 (BioGRID) [PMID 33961781]; SLC22A9 (BioGRID) [PMID 33961781].
ACSL4 interacts with SLC2A1 (BioGRID) [PMID 33961781]; SLC31A1 (BioGRID) [PMID 33961781]; SLC39A12 (IntAct/BioGRID) [PMID 28514442, 33961781]; SLC6A15 (IntAct/BioGRID) [PMID 28514442, 33961781]; SPART (IntAct/BioGRID) [PMID 19765186]; STING1 (IntAct) [PMID 22911572]; TBC1D22A (IntAct/BioGRID) [PMID 26186194, 28514442, 33961781]; TGFBR2 (BioGRID) [PMID 28443643]; TJAP1 (IntAct/BioGRID) [PMID 26496610]; TMEM150A (BioGRID) [PMID 33961781]; TNFAIP3 (BioGRID) [PMID 31160087, 35280420]; TNFSF8 (BioGRID) [PMID 33961781]; TOR1AIP2 (IntAct/BioGRID) [PMID 28514442, 33961781]; TP53 (BioGRID) [PMID 23443559]; TRIM67 (BioGRID) [PMID 36215168]; TTYH1 (BioGRID) [PMID 33961781]; TUBGCP3 (BioGRID) [PMID 23443559]; UVRAG (IntAct) [PMID 20562859]; WDR5 (BioGRID) [PMID 33022573]; YWHAQ (BioGRID) [PMID 15161933]; YWHAZ (IntAct) [PMID 15161933]; ZRANB1 (BioGRID) [PMID 35944360].